# ENTACAPONE

Organism: Homo sapiens
Source: DSigDB
Evidence: text mining of abstracts

Genes named with it (3):
- MAOB (monoamine oxidase B): PMID 20852670, 23673910, 21370258, 19879254, 23443994
- DDC (dopa decarboxylase): PMID 21164341, 22053701, 21576031, 23673910, 21095464, 21533995
- COMT (catechol-O-methyltransferase): PMID 21209248, 24830331, 19783845, 22805229, 20334432, 19629963
